Organism: Homo sapiens
Source: Harmonizome dataset GO Biological Process Annotations 2023
Set type: biological process
Association: gene-biological process associations from curated gene annotations
Measurement: association by literature curation

Genes (28):
SHOX2, SIK1, MEF2C, TTN, VEGFA, IRX3, CXADR, MYOCD, TCAP, BMP2, ALPK3, WT1, ASB2, SLC8A1, AKAP13, ACVR1, LRRC10, GREM1, KDM6B, MESP1, ALPK2, NRG1, LRRC27, MYH6, NKX2-5,
MYH11, SIRT6, CBY1

Set: cardiac muscle cell differentiation
The process in which a cardiac muscle precursor cell acquires specialized features of a cardiac muscle cell. Cardiac muscle cells are striated muscle cells that are responsible for heart contraction. (Gene Ontology, GO_0055007)
Link: http://amigo.geneontology.org/amigo/term/GO_0055007
